Disease: Baraitser-Winter cerebrofrontofacial syndrome
Species: Homo sapiens
Database: Orphanet rare diseases and associated genes
Description: A rare multiple congenital anomalies/dysmorphic syndrome characterized by facial dysmorphism (hypertelorism with ptosis, broad bulbous nose, ridged metopic suture, arched eyebrows, progressive coarsening of the face), ocular coloboma, pachygyria and/or band heterotopias with antero-posterior gradient, progressive joint stiffening, and intellectual deficit of variable severity, often with severe epilepsy. Fryns-Aftimos syndrome (FA; pachygyria, epilepsy, intellectual disability, dysmorphism) corresponds to the appearance of Baraitser-Winter cerebrofrontofacial syndrome (BWS) in elder patients.
Identifier: ORPHA:2995
Parent terms: is a Other syndrome with lissencephaly as a major feature; is a Rare disorder with ptosis

Associated genes (2):
- ACTG1 (actin gamma 1): disease-causing germline mutation(s) (gain of function), PMID:22366783
- ACTB (actin beta): disease-causing germline mutation(s) (gain of function), PMID:22366783
